GO term: heparan sulfate proteoglycan catabolic process
Species: Aspergillus nidulans FGSC A4
Database: Gene Ontology annotations
Description: The chemical reactions and pathways resulting in the breakdown of heparan sulfate proteoglycans, which consist of a core protein linked to a heparan sulfate glycosaminoglycan. The heparan sulfate chain is composed of the repeating disaccharide unit beta-(1,4)-N-acetyl-D-glucosamine-alpha-(1,4)-hexuronic acid, the former being either sulfated or deacetylated on its amino group as well as sulfated on one of its hydroxyl groups, and the latter being a mixture of sulfated and nonsulfated D-glucuronic and L-iduronic acids.
Identifier: GO:0030200
Synonyms: heparan sulfate proteoglycan breakdown; heparan sulfate proteoglycan catabolism; heparan sulfate proteoglycan degradation; heparan sulphate proteoglycan catabolic process; heparan sulphate proteoglycan catabolism
Parent terms: is a proteoglycan catabolic process; is a heparan sulfate proteoglycan metabolic process
Aspect: biological process
Evidence codes: IBA biological aspect of ancestor

Genes annotated directly (3):
- ANIA_07634 (sulfatase family protein): involved in, IBA
- ANIA_08341 (sulfatase family protein): involved in, IBA
- ANIA_11149 (sulfatase family protein): involved in, IBA
